Cell type: Naive T(Th0) cell, Liver
Species: Homo sapiens
Database: CellMarker 2.0
Cell Ontology: CL:0000898
Papers: Single-cell atlas of hepatic T cells reveals expansion of liver-resident naive-like CD4 + T cells in primary sclerosing cholangitis. Journal of hepatology 2021 (PMID 33774059) | Uncoupling immune trajectories of response and adverse events from anti-PD-1 immunotherapy in hepatocellular carcinoma. Journal of hepatology 2022 (PMID 35430299) | Adaptation of Imaging Mass Cytometry to Explore the Single Cell Alloimmune Landscape of Liver Transplant Rejection. Frontiers in immunology 2022 (PMID 35432320)
Tissue: Liver
Condition: normal

Marker genes (5):
- CCR7 (C-C motif chemokine receptor 7): experiment (PMID 35430299)
- SELL (selectin L): reported as CD62L; experiment (PMID 33774059)
- LEF1 (lymphoid enhancer binding factor 1): experiment (PMID 35430299)
- CD45RA: experiment (PMID 33774059, 35432320)
- IL7R (interleukin 7 receptor): experiment (PMID 35430299)
